# SPONDYLOCARPOTARSAL SYNOSTOSIS SYNDROME

Organism: Homo sapiens
Source: DisGeNET, all sources
Class: Disease or Syndrome

Score 0.3 or more (2):
FLNB, MYH3

Score below 0.1, mostly text-mined (34):
- CTNNB1 (catenin beta 1)
- SCT (secretin)
- ACTB (actin beta)
- IL10 (interleukin 10)
- AFP (alpha fetoprotein)
- AIF1 (allograft inflammatory factor 1)
- APP (amyloid beta precursor protein)
- CCND1 (cyclin D1)
- CAT (catalase)
- CD59 (CD59 molecule (CD59 blood group))
- CS (citrate synthase)
- G6PD (glucose-6-phosphate dehydrogenase)
- HBB (hemoglobin subunit beta)
- HBG2 (hemoglobin subunit gamma 2)
- ICAM1 (intercellular adhesion molecule 1)
- IL6 (interleukin 6)
- CXCL8 (C-X-C motif chemokine ligand 8)
- INSRR (insulin receptor related receptor)
- NTF3 (neurotrophin 3)
- SERPINE1 (serpin family E member 1)
- PRKAR1A (protein kinase cAMP-dependent type I regulatory subunit alpha)
- MAP2K1 (mitogen-activated protein kinase kinase 1)
- SPINK1 (serine peptidase inhibitor Kazal type 1)
- TNF (tumor necrosis factor)
- TNNI2 (troponin I2, fast skeletal type)
- TPM2 (tropomyosin 2)
- VCAM1 (vascular cell adhesion molecule 1)
- SERBP1 (SERPINE1 mRNA binding protein 1)
- ADI1 (acireductone dioxygenase 1)
- NIPSNAP3B (nipsnap homolog 3B)
- EXOC2 (exocyst complex component 2)
- TMEM175 (transmembrane protein 175)
- RFLNA (refilin A)
- ZNF664-RFLNA (ZNF664-RFLNA readthrough)

UMLS: C1848934
